Organism: Caenorhabditis elegans
Source: WormBase anatomy annotations

Genes expressed here (4):
- flp-22 (SPSAKWMRF-amide 3): enriched, WBPaper00065841 | partial, WBPaper00024197
- ntc-1 (Nematocin): WBPaper00041684
- ser-2 (G-protein coupled receptors family 1 profile domain-containing protein;Tyramine receptor Ser-2): enriched, WBPaper00065841 | uncertain, WBPaper00006180
- tph-1 (Biopterin-dependent aromatic amino acid hydroxylase family profile domain-containing protein): WBPaper00003903 | partial, WBPaper00003783

Genes expressed here: enriched, WBPaper00065841 (198):
ilcr-1, nhr-41, C54G4.7, unc-17, nlp-64, srg-6, odr-2, nanp-1, W01B11.6, C05D9.7, sup-9, apt-9, nlp-88, nlp-13, C23H3.9, C50C3.5, ast-1, sri-5, srg-69, T03G11.10, acr-2, nlp-52, chaf-1, C38C3.6, D2096.10,
npr-40, nfs-1, F59B8.1, C54D10.5, twk-26, ZK1251.5, K02E10.5, hst-3.1, unc-42, T04C9.7, zig-5, scd-1, F08G5.3, F22B7.9, nlp-10, ilys-4, ida-1, C08G9.2, F46C5.7, T25B6.4, C44C10.11, F47D12.3, W02H3.2, tsp-20, ZK813.4,
acs-1, npr-16, flp-18, unc-49, pdf-1, dhs-19, arrd-26, Y38A10A.2, W02H3.3, nrx-1, gar-2, dvc-1, zig-8, C24A3.9, nlp-67, R04B3.3, Y64G10A.7, twk-48, E04F6.10, F58A6.2, lgc-15, sprr-2, nssp-52, unc-6, C37A5.11,
gpa-13, H35B03.1, Y75B8A.33, C34F6.10, F46A8.11, R12G8.1, sto-4, M02E1.4, cho-1, W01B11.1, akap-1, lad-2, hot-2, F26G1.2, C06E7.4, C27C7.7, Y41E3.6, Y41D4A.7, lst-5, H43I07.4, ampd-1, rrc-1, nssp-44, tent-5, nra-1,
ZK131.11, srh-50, nssp-33, Y34B4A.10, frpr-15, rskn-1, lgc-47, M02F4.2, madf-5, C45G9.14, W05E10.5, F36D4.4, nlp-53, die-1, npr-42, maf-1, oig-4, nlp-9, npr-13, F59A3.2, nssp-35, umps-1, str-93, mcp-1, lgc-42,
Y53H1C.3, fcd-2, lin-18, flp-5, srsx-6, lim-4, Y41E3.461, npr-32, ugt-27, E02C12.6, C15C8.5, tsp-7, lgc-14, mgl-2, C06E7.2, F46B6.2, nssp-64, dop-1, ksr-2, cnnm-3, AH9.6, tbc-8, W03G9.9, srh-252, smoc-1,
nssp-8, F54C9.7, ist-1, Y41D4B.24, dmsr-2, nlp-45, Y41C4A.17, snt-7, ric-4, best-22, ceh-9, nlp-11, iglr-3, sue-1, gpr-1, nhr-6, unc-10, nlp-18, F40H3.15, dmsr-8, npr-25, nlp-41, trp-2, col-153, K09E9.4,
vab-3, ckr-2, flp-9, nssp-79, mtm-6, frpr-17, slc-17.5, Y39A3B.1, dop-2, F59F5.5, nlp-15, F01E11.3, nlp-50, sto-6, nlp-4, pdl-1, nssp-87, W03G9.5, istr-1, K10C8.4, tni-1, gln-2, Y45G5AM.6

Further genes annotated to more specific terms (12):
- bas-1 (Aromatic-L-amino-acid decarboxylase)
- bnc-1 (Basonuclin zinc finger protein homolog)
- egl-8 (1-phosphatidylinositol 4,5-bisphosphate phosphodiesterase;1-phosphatidylinositol 4,5-bisphosphate phosphodiesterase beta egl-8;Phosphoinositide phospholipase C)
- flp-12 (FMRF-Like Peptide)
- flp-3 (TPLGTMRF-amide)
- flp-8 (FMRF-Like Peptide)
- itr-1 (Inositol 1,4,5-trisphosphate receptor itr-1)
- lin-29 (C2H2-type domain-containing protein;Zinc finger transcription factor lin-29)
- pag-3 (Zinc finger protein GFI1 homolog pag-3)
- srj-21 (Serpentine Receptor, class J)
- srj-22 (Serpentine Receptor, class J)
- unc-55 (Nuclear hormone receptor unc-55)

Structure: CP neuron
Neuron class of nine male-specific neurons with cell body in ventral cord and preanal ganglion
Identifier: WBbt:0005310
Parent terms: is a ventral cord neuron; is a motor neuron; is a male-specific
Child terms with annotated genes: CP9 (8); CP8 (5); CP7 (3); CP6 (4); CP5 (4); CP4 (1); CP3 (1); CP2 (1); CP1 (1); CP0 (2)
